# increased hemoglobin concentration distribution width

Organism: Mus musculus (genes given as human orthologs)
Source: Harmonizome dataset MPO Gene-Phenotype Associations
Set type: phenotype
Association: gene-phenotype associations from phenotyping studies of knockout mice
Measurement: association by various assays depending on phenotype

higher than normal standard deviation of the distribution of erythrocytes by their cellular (individual) hemoglobin concentrations; high HDW is indicative of some types of anemia/thalassemia (Mammalian Phenotype Ontology, MP_0008850)

Genes (8):
- ADD1 (adducin 1)
- AHSP (alpha hemoglobin stabilizing protein)
- ANK1 (ankyrin 1)
- KCNN4 (potassium calcium-activated channel subfamily N member 4)
- KEL (Kell metallo-endopeptidase (Kell blood group))
- KMT2E (lysine methyltransferase 2E (inactive))
- PRDX1 (peroxiredoxin 1)
- ZFPM1 (zinc finger protein, FOG family member 1)

Link: http://www.informatics.jax.org/searches/Phat.cgi?id=MP:0008850
